Organism: Mus musculus
Source: Gene Ontology annotations
Aspect: molecular function
Evidence codes: IEA electronic annotation; ISO sequence orthology

Genes annotated directly (3):
- Pif1: enables, ISO
- Setx (senataxin): enables, IEA; ISO
- Upf1: enables, IEA; ISO

GO term: 5'-3' DNA/RNA helicase activity
Unwinding of a DNA/RNA duplex in the 5' to 3' direction, driven by ATP hydrolysis.
Identifier: GO:0033678
Synonyms: 5' to 3' DNA/RNA helicase activity; ATP-dependent 5' to 3' DNA/RNA helicase activity; ATP-dependent 5'-3' DNA/RNA helicase activity
Parent terms: is a DNA/RNA helicase activity
